Transcription factor: HMGA2 (high mobility group AT-hook 2)
Species: Homo sapiens
Database: ChEA3 tissue library, breast
Content: genes co-expressed with the factor in samples of this tissue

Co-expressed genes (300):
ITM2C, MYH10, RP11-53M11.5, HOXA10, SEMA3D, FZD5, GPC3, CRB2, LEFTY1, HOXA10-HOXA9, TRIM71, DAPK1, TRPC6, ARSL, SOX17, MSX1, MGAT3, MTNR1A, NUAK1, TNNC1, GUCA2B, CA8, COL26A1, PDPN, PLS3,
LGR4, PAX2, GLIS3, ALDH1A1, PREX2, EYA4, ID4, ADGRL2, POU3F3, SPRY2, AP1S2, KISS1R, RCC2P6, CDCA7, DAB1, RP13-644M16.5, RIPK2, PAX8, HOXA9, MDK, VLDLR, KLHL14, GUCA2A, PRSS35, BTBD3,
PRRX2, HNRNPA1, HNF1B, RP11-11A9.1, PLBD1, PEG10, LDHB, IGF2BP2, IGF2BP1, HS6ST1, PSAT1, TMEFF1, FGF18, ASRGL1, WWC2, TMIE, LAMC1, HDAC9, TMEM178A, AC007326.9, PNMA8A, FIGNL2, CABCOCO1, RAB3B, USP44,
TWSG1, ID3, WASF1, STX18, ZAR1, RBMS1, MECOM, KIRREL1, HAVCR1, RP11-501C14.7, GNAI1, TPM1, GPC4, WDR82, ZBTB45P2, TXNDC12, WLS, TOX, TES, NAB1, LIX1, WNT8B, IGF2BP3, ANXA4, SLC12A3,
NTN3, BASP1P1, HNRNPA0, ZDHHC8BP, TKT, ADAM10, CENPV, RPS24P17, CDH17, PDXK, SALL1, ANKRD33B, GSTP1, ST6GALNAC1, NKX6-3, CGNL1, MFHAS1, SPRY1, GOLIM4, AC073415.2, RPSAP70, ZFTA, RCOR2, CERS1, ARHGAP23,
RP11-807H22.5, RAB34, MYCL, POGLUT2, ITM2B, RHEX, CTTNBP2, SLIT2, PITPNM1, PABPC4L, PKP2, NUDT15, SEPTIN2, AC007389.1, PURG, ATL2, SEPTIN11, CFAP95, EFNA2, SUCLA2, HS6ST2, BEX2, SMAD6, GULP1, RAB8B,
TCEA1, CHST9, NETO2, LPGAT1, INAVA, RAB40A, FAM171B, RP13-644M16.1, MOXD1, PPM1B, GPX7, ETV5, TMEM47, LRP6, KLF14, COBLL1, AC243734.1, TCF12, NUS1P2, FERMT2, GLI2, CAMK2D, ZIC2, VCAN, HOXD1,
JAG1, APLP2, BCL9, ITGAV, CLIC5, LIPG, RPL3, REP15, MAL, SHROOM3, DLX6, NR2F2, PKD2, CALCRL, PDGFC, LIN28A, WDR91, STRADB, AC011043.1, TLN2, HKDC1, CDC7, ZNF423, XXBAC-BPG32J3.22, SLC44A5,
UBE2D2, BCAT1, SH3GL2, SMO, RASSF9, PTAR1, FOXC1, RP11-611L7.2, BUB1B, DYM, CSPG5, RRP1B, KB-1269D1.8, ISYNA1, TCEAL9, ZBTB45P1, DPPA2, HS2ST1, SALL2, PTBP1, TCEAL7, DBIP2, TMSB15A, FAM169A, RP11-119D9.4,
QKI, HMX2, ABLIM1, KLF5, ZNF770, USP1, OLFML1, CALB1, SLC2A13P1, ELAVL1, AC007325.2, ATXN10, SDC2, FABP3, VGLL4, LYPD6, TRIM2, XPR1, AC007326.12, PFAS, NEURL1, CERT1, POLR2M, LMNB2, YAP1,
LRATD2, AC009336.19, EN2, SPINDOC, SKP2, AE000658.30, POGLUT3, CBX5, MTHFD1L, CCNJL, NHS, DASS-161H22.6, NXN, ARSB, PUDP, SYNCRIP, DZIP1, HNRNPM, MSH2, ZCCHC3, TAF4B, RIMKLB, KLHL23, PAQR8, CDC25A,
ROBO2, BFSP1, NRTN, EIF1AX, CDH24, FOLR1, RP1-169I5.4, PHF21B, KLF12, ETV4, DUSP6, NECTIN3, CD320, MINDY2, FAM168B, HNRNPK, COTL1, CELA3A, PRICKLE1, LATS2, RP11-775A1.2, COL12A1, KHDRBS1, COPG2, MCU
